RHNO1 (Homo sapiens): relations recorded in curated interaction databases

RHNO1 interacts with BACE2 (IntAct) [PMID 32814053]; BANP (IntAct/BioGRID) [PMID 32296183]; BRCA1 (IntAct/BioGRID) [PMID 29656893]; CCNDBP1 (IntAct) [PMID 31515488]; CUL3 (IntAct/BioGRID) [PMID 21145461]; CYSRT1 (IntAct/BioGRID) [PMID 32296183]; DDX39A (BioGRID) [PMID 32393512]; ELAVL1 (BioGRID) [PMID 19322201]; GOLGA2 (IntAct/BioGRID) [PMID 25416956]; HNRNPA1L2 (BioGRID) [PMID 33961781]; HUS1 (BioGRID) [PMID 21659603, 25602520, 31776186, 33961781]; KRTAP10-3 (BioGRID) [PMID 25416956]; KRTAP10-8 (IntAct/BioGRID) [PMID 32296183]; KRTAP10-9 (IntAct/BioGRID) [PMID 25416956]; LRRK2 (IntAct) [PMID 24947832]; LZTS2 (IntAct/BioGRID) [PMID 25416956]; RAD1 (BioGRID) [PMID 21659603, 25602520, 31776186, 33961781]; RAD18 (BioGRID) [PMID 21659603]; RAD9A (BioGRID) [PMID 21659603, 25602520, 31776186]; TFIP11 (IntAct/BioGRID) [PMID 25416956, 27107012, 31515488]; TOPBP1 (BioGRID) [PMID 21659603, 25602520, 30295604, 33961781]; TP53BP1 (IntAct/BioGRID) [PMID 29656893]; TPK1 (BioGRID) [PMID 33961781]; UBE2N (BioGRID) [PMID 21659603].
RHNO1 is in a complex with HUS1 (CORUM) [PMID 25602520]; RAD1 (CORUM) [PMID 25602520]; RAD9A (CORUM) [PMID 25602520]; TOPBP1 (CORUM) [PMID 25602520].